negative regulation of protein serine/threonine kinase activity (GO:0071901)
Mus musculus, miEAA, GO Annotations mature

microRNAs (1):
- mmu-miR-34a-5p
